Gene set: Anteroventral nucleus of thalamus
Species: Mus musculus (genes given as human orthologs)
Database: Harmonizome dataset Allen Brain Atlas Adult Mouse Brain Tissue Gene Expression Profiles
Set type: tissue
Association: gene-tissue associations by differential expression of gene across tissues
Measurement: gene expression by in situ hybridization

High expression (969):
DCUN1D3, CCDC125, DUOX1, IGF1R, MIEF2, MYO5C, EPO, RSPO1, HNRNPH3, FAM91A1, MGST2, CYB5R2, SPATA25, ERGIC2, SYT6, FAM151B, WWC1, PRPS2, PTGES3L, ZIC4, HLTF, TXNDC8, AMPD1, FAM229B, B9D1,
CFAP95, FLJ22184, PCOLCE2, RNASE6, S100A1, CFAP43, MAN2B1, LRP6, CLEC4D, ZAN, NAA30, RBM47, DNALI1, CALR, GGH, GULP1, PAX1, LPO, SLC16A2, ST6GALNAC2, TSSK4, IGSF9B, CA12, AK9, IRAG2,
IRF8, ACACB, RRM2, DRC7, SORCS3, TGIF2, ATP7A, FLNA, TBC1D21, CFAP126, CA14, OR4N5, AQP1, TTC36, MFRP, RAB11A, CLEC14A, STK39, LOC100652824, TTLL10, KRT18, RBFOX1, NAALADL2, MEFV, VAMP7,
OR6N1, GPX8, ARHGAP42, CTSC, BZW2, VSIG10, SAMD5, TAB3, CABCOCO1, MUSK, EFHC2, SLC13A4, FGD4, CD9, PROM2, CCDC169-SOHLH2, PNP, PRLR, FRYL, MOB1A, RGS20, DBI, OCA2, ZNF605, H1-2,
INPP4B, ADGRG7, LAMP2, TRPV4, CRLS1, CDNF, PRR32, TMEM107, RFX2, SPATS2, NID2, TSNAXIP1, TMEM232, COL25A1, SLC39A12, TIFA, PLTP, INO80D, ANKUB1, LAMA5, TMEM72, TEKT1, TNFAIP8, HPGD, TBC1D2,
NPC2, RNASET2, CFAP44, CTNNB1, NUPR2, LOC100505767, LAMC3, MYCBP, SLC39A13, ARL5C, USP44, SLC45A1, COL27A1, FITM1, SPAG8, ZMYND10, GJC1, BICC1, NIPSNAP2, WFDC2, DEFB116, MXRA8, CFAP70, CIMIP4, SGK1,
DNAI2, ATP11C, IAH1, COL8A2, EPPK1, SNIP1, TTC21A, LEF1, FKBP9, AK7, RASEF, ITGB2, MTHFD1, SSUH2, CERS4, FBXO36, DLEC1, GSN, CD55, TBX19, PROX1, TOB1, DSG2, SERPINH1, PPFIBP2,
MSX2, MMP2, DYNLRB2, SIM1, PAQR5, SORBS3, TRPM3, CNN3, SLC26A11, DNAAF3, OPN4, KIF27, CLDN2, CAPSL, ZFTRAF1, PRR15, MARCHF10, RIN3, CD53, CD63, ID4, ABCA9, SGMS2, JAM3, GEMIN6,
ZFP91, PBXIP1, CRELD2, PTER, SLC1A2, HVCN1, EYA1, TYW5, STXBP4, PCOLCE, TRIM45, VAMP8, PDYN, C10orf53, USP2, TTR, ARL6IP6, ATXN7L2, MMP14, SAXO4, PLEKHG1, CYB561, KIF9, CFAP161, STEAP1,
EQTN, CCNA2, DDAH1, ATXN1, MED16, MS4A2, ACAA2, FOXA2, ALDH3B1, DNAJC1, LGALS3BP, WWTR1, KAT14, UGT2B7, SLC12A2, ECRG4, DDR1, PDPN, LPCAT2, ALPL, LRP2, CYP4A11, CALML4, PDLIM4, RNF7,
RAMP3, CFD, DNAH2, RDH5, ACYP1, TM4SF1, ALX4, LRRC36, DNAI1, APOE, CCDC134, CORO1B, AWAT1, KLF2, NWD1, TNFSF8, PHLPP1, CAB39L, PLXNB2, UBA1, F11, CLDN23, TMEM106A, AWAT2, FYB2,
RARRES2, CFAP91, KIF1C, HIRA, HSPG2, AQP2, SPG11, SPOCK3, STON1, NEURL2, MRPL41, ZYG11A, OLR1, SMCO2, SLC16A9, ECH1, NLRC3, FAM161A, PSME2, SUCLG2, LIMD1, CD82, POLR3B, FSIP1, TG,
MRO, LARP4B, C16orf78, MVP, ARMC3, SLC31A1, SAXO2, REPS2, ID3, ACE, OR4K5, GNAT3, CLDN1, EBI3, POLR1G, ZFAND6, DRC11, EFHC1, CHRNA4, MOCS3, STK11, HAAO, PARP2, LBR, DUSP13B,
FOXR1, CHLSN, STRAP, CSRP2, CFAP100, DNAH6, FPGS, CLU, TREML2, TRPV2, TBCD, ODAD1, CNMD, TCTN2, BAHCC1, IGFBP2, SMPDL3A, SNTB1, CLMN, TMEM131, PGM5, BLOC1S1, PDIA4, HOATZ, HESX1,
TCEAL7, IL36B, EML3, NPR3, ID1, ARHGEF40, DNAI4, ECHDC2, GABRB2, NRN1L, CRB2, TIMP2, LY6G5B, CTNNA1, IFT52, SPIC, TUFT1, OR14J1, NDOR1, DYDC1, ANKRD44, CCDC60, TGFBR2, ZMAT4, MSS51,
LRCOL1, NIN, TYROBP, ITGA5, TEKT5, ARTN, CATSPERD, WDR54, MAP3K19, CECR2, DLST, ARHGAP23, TSGA10, FGF9, BPHL, GRK1, ITPKB, GAS6, GRK5, GTF3C4, SLC5A8, ARL13A, LRRC46, IGFBP7, C16orf90,
LARGE2, ORMDL2, ABCA4, DYNC1H1, MRGBP, MTHFS, POLB, CSRP1, CFH, PPFIBP1, CGNL1, PHF14, F2R, ABHD2, EPS8L2, SLC2A1, CTSV, ATP11A, MORC4, TRPM6, CACNA2D4, RANBP10, PHACTR2, H2AC4, INMT,
HSPA5, C1orf174, CTSA, ETFRF1, NCDN, EVA1B, SLC37A4, VCP, ARAF, CLTRN, VWA3A, SPEM1, COL9A3, STARD10, ZNF704, VEGFA, PRDX6, NPL, CNPY1, XKR9, LYRM9, PARP4, SLC29A4, SMAD4, KLHDC7A,
TPX2, GBE1, USF3, BBS9, SYCP2, EPHX1, RTTN, STOML3, LRATD2, GPSM3, PPP4R4, MAGEA11, FPR2, C20orf96, FBXL13, GLB1L2, CCDC157, COBLL1, CATSPERZ, VGLL1, WDR44, AP4M1, CDHR4, TMED10, GSS,
ENKUR, QRICH2, DNAH12, FLNB, RSPH14, ZDHHC9, IL12B, SPEF1, COL8A1, DNAJC3, WDR64, FOXJ1, LVRN, C1QTNF5, TMCO6, ETFBKMT, ATP2C1, HOXA5, SPRTN, SDF2L1, EPN3, TAGAP, GFER, GPX1, NDC80,
CD151, TIMP3, LSMEM1, ZCCHC4, PDHB, PPIL6, SGO1, GZMA, SIK3, HIPK1, TECRL, FIRRM, MRPS28, CHD9, ATP5F1D, TAAR2, NFATC2, MYO6, SEMA3B, SLC25A30, EFEMP1, HFE, CFAP52, NPRL3, MAPK15,
CFAP157, LEPR, MSX1, FAM174A, ACTRT3, POLR3E, FOXD2, CIMIP5, TRIOBP, EIF2A, IGFBP5, PARVB, ALAS2, AMBP, CARS1, OR52H1, RBP1, MAK, LAMB1, SLC23A2, SPINT2, COL4A4, OSTN, H2AJ, POLR1E,
TMEM163, PPP2R5D, COMMD1, ADH1C, AK8, DOCK6, NDRG1, POLD4, TTC38, PWWP2B, NLRP12, C2orf81, PCMTD2, RUFY2, C11orf97, BCL11B, SH3D19, ITPRIPL1, CFAP251, SMIM8, SPAG16, LSS, TMEM245, LHFPL6, LMTK3,
CCDC136, INPPL1, ZNF558, HR, TMEM179B, FMO4, DDX52, LENG1, THEM5, CAMSAP2, SLC15A5, GBGT1, DAB2, RNMT, MSI1, TMEM47, KRT6B, ANXA1, HSPB8, ACAD8, ODAD4, TAF15, RASGEF1B, HYKK, PEAK1,
NFATC1, ENO4, AMOTL1, TMEM237, ATP6V1F, CDH8, S100A13, RASSF3, TMEM212, PTPN4, ALG10, MCAT, GPR12, RLIM, MOXD1, TPT1, MORN5, DNAH9, GARRE1, LDAF1, DAZ2, BFSP2, CEP89, DCST1, TP73,
ODAD2, SOSTDC1, NHERF1, MMUT, HILPDA, RPS14, OPA3, YBEY, GKN2, CYP2C18, SLC12A4, EMB, ACBD7, SESN2, ZNF408, CFAP53, PIERCE1, NDUFS3, TMC7, GABRD, PRSS37, TCN2, DLGAP1, OIT3, COL6A6,
CFAP69, NMRK2, TLN2, DSTN, CNTN4, GGA1, DMC1, NDE1, CHST10, CBY1, LIPK, STRN, SMIM5, KIF11, ARMC2, LCA5, FHDC1, FOXI2, OSBPL5, KL, PBLD, MYO7A, SMO, SPA17, NOTCH2,
RRAD, ROM1, KLK7, CFAP263, ELMO3, DDX49, CFAP45, CFAP54, C1QL2, SLC30A8, FOLR1, SAYSD1, IL18RAP, CLIC3, ACBD4, CUZD1, UCN, SLC35C1, LCN12, SUN2, GLTPD2, FAR2, RWDD3, PTPN3, HSPA2,
C2CD4C, C11orf52, CCT6B, LOC101929469, POLR3H, CXorf65, TTPA, IL10RA, F13B, AQP3, SKA1, PLAT, PDZD11, OSM, CKAP2, LMNB1, PARP3, CLK1, FXYD3, SPAG6, DSCC1, ADCY5, POMGNT1, RASSF9, LOXL2,
SLC4A2, TCHP, MCMDC2, RTKN2, DPEP1, PGPEP1, SPATA18, PGPEP1L, USP21, SRL, ELOVL7, TNFSF4, DERL1, PPP1R9B, EEIG1, FAM162B, ADAP2, TPGS1, EEF2KMT, METTL4, KLB, DNAH5, ZBTB25, RIC8B, F11R,
SEMA6A, CDK7, PUS3, FLCN, F5, SRRT, KPNA2, C11orf65, WDR86, GAL3ST2, LRRC42, CD14, ARL6IP1, GOT1L1, CLIC6, COL4A5, SMAD6, AKAP14, CDC25B, SLC7A10, ZNF616, A4GALT, PHYH, UPK3BL1, SLC4A5,
PNPLA5, KANK1, MECOM, FCHO2, EVI5, SYS1, TEPSIN, C6orf62, DHTKD1, OPLAH, ZDHHC12, NAV2, KCNJ13, SCUBE3, ETNK2, AMFR, NAAA, MTR, ST13, HSPA12B, CNKSR3, C8B, RGS2, CXCL6, CDC42EP4,
DOK7, MICOS13, ZCCHC24, AVPR2, ALKBH1, ITGB8, ZNF226, SPATA24, ANKRD53, GRM1, DNM1, CLMB, DNAH11, CASQ1, ANGPTL4, C9orf78, SYNGR2, GSTO2, AREG, ANAPC7, SYNPO2L, TTLL8, STRA6, IGFALS, STXBP3,
SP8, RAD1, DNAI3, FADS1, MIF4GD, HAT1, AP1S2, KCNH6, MMP10, SIL1, PRKCH, ZSWIM5, ETFA, XAF1, XRRA1, RGR, PALMD, SIN3B, ALDH2, ANXA6, HNRNPM, EMILIN1, PLEKHA5, HEPH, DZIP1L,
SLC43A3, FOXN2, OXSR1, IFI44L, PCSK2, NEK6, PCNP, FAH, ENDOG, RORA, PPP1CB, SEPTIN12, CHIT1, ZNF648, ISM1, POLR1B, MEI4, NPM3, WFIKKN2, IL36A, MICALL1, CFLAR, RAB37, ENPP2, SLC6A16,
PDIA3, PDE10A, MOSPD2, C1orf115, H3C8, C1QTNF12, LMCD1, FYB1, CCDC9B, INS, CHST11, MSRB3, AKNA, SLC25A13, MORN1, GCKR, NDUFB7, C9orf50, LIAT1, HFM1, BRWD3, CIRSR, ZNF726, PUSL1, DLC1,
OCEL1, ITGB1, NECTIN4, SERBP1, FANCM, CACFD1, TGFB2, SLFN5, PCDHGB6, LRTM2, DYNLT4, SYNE2, VWA3B, PRKCD, KCNMA1, S100A8, TMEM151A, CCND2, RPGR, CA9, RUMY1, GABPB1, TAX1BP3, ACADM, DRC2,
ZNF800, RD3, NTN4, MNAT1, SLC28A1, PDIA2, RAVER1, ZBBX, FUCA1, RBM28, GNAL, ADGRA1, SPN, RGS6, P4HA1, RORB, ARHGAP10, IQGAP3, GPR88, OTULINL, PHKA2, PSPN, AVPI1, AP1S3, SLC6A20,
ITGAE, CERS2, NTNG1, DTL, GET3, SMPD3, MAN1A1, SLC66A1, HDGFL2, RNF182, FBXO24, OR4K2, DIAPH1, DDO, ALOX12B, ZFYVE21, PRKCQ, ITPR2, IDH2

Low expression (623):
SZT2, USP16, POLR1H, TRMT6, ZNF623, KLK3, RNF40, CRADD, SEPTIN14, GSPT2, SLC14A2, PABPC4, TRIB2, ERP29, XIRP1, SLC4A7, PRSS12, MTF2, ZNF697, PDE3B, TNFAIP2, GSC, LYSMD3, ZFP3, ACRV1,
MYSM1, RNPS1, CD300LF, FGR, C1D, CNGA2, ZSWIM3, GLYCTK, CRHR1, ACKR1, MRPS18C, RWDD2B, CST5, HPX, COL19A1, GK, TBX10, IL20RB, ABCB4, P3H1, INTS8, NMUR2, NUDT16, POLD2, GCK,
PFKFB2, MYO1G, SYN3, RUNX1, CDX2, ENOX2, CDKN2B, RAB9A, THAP1, ARL5B, CBLN4, FHIT, ART5, DSC3, HPS4, AIPL1, GJD2, REX1BD, CYB561A3, THOP1, POLR2C, CHRD, CLN3, C1QTNF3, MCTP1,
TMEM240, WASHC5, EFCAB7, CRACR2B, DAB1, HAS2, SLC39A6, RBL1, TRAF7, GBP5, MRPL11, GRTP1, ZNF606, IL2RB, ANKRD34A, CDH18, PPWD1, PRPF3, DTWD1, LMNB2, TRIB1, GNPTAB, MRPL44, LYZL1, VMO1,
CRISPLD1, P2RY6, GMDS, GRPR, CNOT4, KCNC4, RAB29, CCDC83, SPATA7, PLA2G2C, PAICS, BIRC2, CYB5B, BIVM, TBATA, TAF4B, RLN3, VARS2, AURKC, CRH, FRZB, CD274, PEX11B, ALG2, MLXIPL,
MYBPC3, PPP1R7, LRRC69, RMND1, CCNH, BCL10, MAML3, ITLN1, RDH12, MAT1A, GHRHR, SERPINA12, SLC35F5, FIMP1, FUCA2, DCAF4, ELK1, ARMC8, TCL1A, TCERG1, LRIT2, GSC2, NAA60, TUT4, RNFT2,
PSMA8, EIF1AD, ADAM7, F2RL2, MBNL3, MACO1, DAXX, PLPP7, APOA2, CDC42EP5, ATOH1, CDRT4, DOK5, ARHGAP17, ING5, GON4L, EPHB4, FOXB1, CCDC28B, SLC5A7, DOC2A, SLC38A12, HPS1, SERPINB12, TRIR,
KISS1, ZNF622, MAST4, SLX9, MEPE, EPB42, SLC38A7, FOXD1, TLX1, PGGHG, PARM1, LY9, SGCD, POMK, VPS16, SCRG1, EFNA3, RAB3B, HSPA1L, RCL1, YKT6, KCNK13, L2HGDH, TBC1D19, RNF138,
LYZL6, STAC2, BTG4, TARBP2, DPY19L4, PRMT7, CRISP2, ATP5IF1, UXT, IFT70A, MAD2L1BP, IQCH, HCRTR2, SEPTIN3, SYT4, PCDHA12, PTPRR, KPNA3, ETV6, GPR85, RNF4, VIL1, TGM5, TKFC, ASCL2,
WIF1, BEST2, TAP2, SLC25A36, LMAN1L, E2F3, PMS2, LRFN3, PPIP5K2, CDC14B, PHOX2B, SMG5, GNAT1, TRPC5, HSD17B2, MSRB2, ZBTB7C, DPEP3, HIF1AN, TRIQK, ZNF641, MSR1, LDOC1, PCSK9, APOC2,
CD80, ZBTB11, TLE6, PPP2R2B, CDYL2, AVL9, RBKS, GALNT15, SERPINA11, ALG14, C1orf21, MFSD6, RPP25, COIL, TERF2IP, STOM, IL17D, ASCC3, OR52I2, SHH, POC5, GDF5, ARHGEF16, RNF167, COMMD8,
SLC52A2, CAMK1G, CSNK2B, RUSC2, UBQLN1, TUBGCP4, SLC38A4, NDFIP2, CHMP1A, GFPT2, BCAS2, BRD8, RNF183, CD3E, PTPN1, MRPL37, TGIF2LX, NDUFAF2, ACOT12, PRG3, DYTN, TNFRSF11B, NPVF, CLINT1, ZBTB46,
ZFP42, RNF208, TRMT9B, NDNF, KCNU1, ANKMY2, SEC24A, ALPK1, AMER3, STX1B, ASB2, TRAPPC11, SH3BP5L, VPS4A, TRAF3IP3, ZZEF1, SLC9A4, HGD, WASHC4, PAX6, TSC1, USP36, PROC, ILKAP, BTLA,
CBX3, MUC13, HEMK2, PIN1, PLEKHF2, BIRC6, CDS2, WIZ, SBDS, TMEM219, SH3BP5, TAT, SLC6A19, RAB26, RUNX3, RNF128, ADGRL2, ZG16, ADGRG6, ELOC, EEFSEC, LOC81691, NEGR1, ALDH1L2, INSYN2A,
CHCHD5, LCN2, ELL3, ASB6, FSCN2, SYPL2, TMED4, TMEM9B, SYNC, CABP7, CCL22, MAP4K1, POLR3K, SLC9A6, UNCX, PKHD1L1, SFRP1, AOC2, CNN1, ARL1, LYPLAL1, EIF5, PAGR1, RASSF1, ANKRD1,
MOCS2, KCNH7, FAM110C, SERPINI1, ADAMTS3, ZNF691, EDDM3B, NTN3, MEF2B, WIPI2, SDHAF3, RYR2, MRPS12, CAMK2G, MSTO1, CYBC1, SERAC1, ADCY9, ZNF639, LAMTOR4, GABRG2, AP3B1, FHL5, RPS19, SHCBP1L,
MKLN1, RGS18, DEPDC1B, ACTR10, CHEK1, DSC2, UBL4A, MNT, SLC5A1, RXFP1, UCHL5, CYP1A1, MRPL35, COG5, PSMD7, PDZRN3, DNAJC16, BIRC3, PLCB3, SRGAP3, RHAG, COA4, STX12, MRPL32, TBXAS1,
COL4A2, DPH2, DEGS2, MMADHC, DDX20, ANKRD61, CDH7, BRICD5, FGFR3, CNFN, NFXL1, UBR1, TACR2, PRPH2, EIF2B4, RRM2B, TRPV6, ITGA11, VSIG1, MPP4, ALDH1A3, BRD3, USP49, NRAP, AGBL3,
FCER1G, LRP11, LHX4, MRNIP, WASHC1, REST, GLE1, GAS2L3, PENK, SLC5A11, CAMTA2, COL11A1, LGR5, PRDM4, TRAM2, KLHL15, TYR, GABRP, POT1, TDRD6, UTF1, ZNF346, RECQL4, CDH23, PNLIP,
SAA1, IFNGR2, MAB21L1, PPM1D, ZNF786, NKIRAS2, TRPC7, NAP1L3, CCIN, TMEM185B, ILF2, TMC1, CCR9, APOA5, PLXNC1, ATP4A, GPR35, IL17A, MGAT4C, GAB3, AGPAT2, TAF1D, CYP27B1, FLI1, CCL4,
SLC34A2, GNE, IRGC, GEMIN4, DOK4, CRYBB1, BORCS5, GMPS, USP53, ZZZ3, VASH1, SERTM1, RPAP1, UBE2G2, SLC35A4, TNNI3, IL33R, ETV3, SPON2, ZNF438, ACBD6, DNASE1L1, PEX11A, TSPAN32, THOC5,
TREML1, ABCB10, PPM1G, SOAT2, B3GALNT2, ABHD16A, GFM2, LHX5, CNN2, UBE2V1, ADA, CACUL1, LRRN4CL, FGF14, TFAP2A, DET1, AMY2B, ADCK5, PCDHB16, PHF6, HARS1, C19orf44, PROCR, PDZK1, DPYSL4,
CCN3, CLEC4A, HHAT, ADAMDEC1, EIF4A3, INTS15, ASL, GOLGA7B, PEX12, PXYLP1, NFIL3, SIGLEC1, SCG2, HCN1, ALLC, RPRM, DGKD, DNTT, SKAP2, UBE2Q2, FBXL19, RHBG, TH, TFRC, DTX1,
ZP2, GALNT5, SPNS2, GCH1, C12orf42, SLC49A4, GAB2, PCYT1B, ARMCX5, TESMIN, CNR2, MEGF10, ZNF420, DAB2IP, EIPR1, TEAD2, MOGAT2, VPS18, ARHGEF1, FBF1, LMO1, YARS2, ZMYM1, ZBTB42, ABI2,
CCDC59, CLDND1, PCTP, KPNA1, CNR1, NCAPH2, NUTF2, MYO9B, EML4, L3MBTL4, PRNP, NRCAM, PELI3, NUAK1, UGT2B10, MTCL3, OSGIN1, DCAF17, FIGNL1, SRP68, WDR18, TMPRSS7, CYP7A1
